Aceruloplasminemia
Homo sapiens, Enrichr library Rare Diseases AutoRIF Gene Lists

Set type: genes associated with a disease
Resource: https://amp.pharm.mssm.edu/geneshot/

Genes (41):
ATP7B, SLA, HEPH, FTL, ATP7A, C6, GFAP, EBP, EFS, PLA2G6, TFR2, SLC33A1, HIF1A, GPI, TGFB1, HFE, COASY, BMP6, SMAD3, CIC, BCS1L, POLI, SFXN1, TF, LYN,
RPE, CTNS, HAMP, VPS13A, APP, HJV, C3, WDR45, FA2H, PANK2, SLC40A1, ORAI1, FER, PRKN, ATP13A2, C19orf12
